RPSG
Escherichia coli K-12, Enrichr library PPI Hub Proteins

Set type: proteins that physically interact with the named protein or belong to its complex
Resource: http://amp.pharm.mssm.edu/X2K

Genes (174):
rfaD, rpsT, infC, cspG, rnr, cspC, ymjA, cspD, glnA, iclR, ygiC, ulaR, yecA, fmt, ribD, priC, rcsA, CTSE, rsgA, hslU, rhlE, pnp, rpsC, cspI, rlmN,
glmU, rlmE, ada, rutR, thrS, rpsI, moaA, TUF, rpsR, pyrH, tig, rsmC, PYCA, dusC, msyB, trmH, nikE, lysU, yibL, rpsS, rplA, yciH, tilS, mnmE, ihfB,
hypC, cspB, rpsF, yneG, rluF, yhcO, spoT, recO, acpS, rne, prmA, hupB, greA, lon, rplW, rpoZ, uvrC, rsmB, hslO, rplC, cspA, era, tcdA, rpsQ, clpP,
aidB, htpG, rpoB, cbrC, nusA, dcm, clpB, rpoC, speA, fimB, kdsA, grpE, rnpA, priB, allR, deaD, topA, ybeZ, rlmB, fliI, yhbY, hfq, nusG, hslV, hscB,
ybjX, rplQ, ppa, ydiE, sspB, hsdS, yfiF, xseA, rpsM, hrpA, dam, trmB, ibpA, der, lepA, rpoD, recG, infA, fabA, paaX, rpoN, rlhA, clpA, fabZ, selB,
rppH, ydiH, yihI, cspE, cbpA, rluC, rlmM, dnaX, dnaG, uvrD, arfB, yjaG, HYDA2, rimP, rpoA, lpxD, PYK, rlmL, fdhE, ftsE, rpsE, waaF, nfi, tgt, rhlB,
rpsO, pssA, acpP, intA, rplB, pth, mukB, pta, rplD, rpsD, hslR, yfjF, dnaA, wcaK, rplJ, rpsP, rluB, helD, maa, ppiC, ybhK, rpsB, prs, ftsH
